Enterocloster bolteae ATCC BAA-613: curated Gene Ontology annotations
Source: UniProt-GOA
Evidence codes: IDA direct assay; ISS sequence or structural similarity

cobalt ion binding (molecular function, GO:0050897)
- CLOBOL_00069 (D-psicose 3-epimerase): enables, IDA PMID:23644747

magnesium ion binding (molecular function, GO:0000287)
- CLOBOL_02770 (D-galactonate dehydratase family member CLOBOL_02770): enables, ISS

manganese ion binding (molecular function, GO:0030145)
- CLOBOL_00069: enables, IDA PMID:23644747

racemase and epimerase activity, acting on carbohydrates and derivatives (molecular function, GO:0016857)
- CLOBOL_00069: enables, IDA PMID:23644747
